# 84625-61-6 CTD 00007215

Organism: Homo sapiens
Source: Enrichr library DSigDB
Set type: genes related to a drug: targets, kinase assay hits, perturbation signatures and literature links
Resource: http://tanlab.ucdenver.edu/DSigDB/DSigDBv1.0/

Genes (21):
- KDR (kinase insert domain receptor)
- CYP3A4 (cytochrome P450 family 3 subfamily A member 4)
- IL5 (interleukin 5)
- CFTR (CF transmembrane conductance regulator)
- IL4 (interleukin 4)
- ESR1 (estrogen receptor 1)
- TNNC1 (troponin C1, slow skeletal and cardiac type)
- ABCB11 (ATP binding cassette subfamily B member 11)
- TDP1 (tyrosyl-DNA phosphodiesterase 1)
- TNNT2 (troponin T2, cardiac type)
- TNNI3 (troponin I3, cardiac type)
- AVPR2 (arginine vasopressin receptor 2)
- MAPT (microtubule associated protein tau)
- ABCB1 (ATP binding cassette subfamily B member 1)
- CYP24A1 (cytochrome P450 family 24 subfamily A member 1)
- HSP90AA1 (heat shock protein 90 alpha family class A member 1)
- NR1H4 (nuclear receptor subfamily 1 group H member 4)
- CYP51A1 (cytochrome P450 family 51 subfamily A member 1)
- NFE2L2 (NFE2 like bZIP transcription factor 2)
- CYP1A1 (cytochrome P450 family 1 subfamily A member 1)
- GSTP1 (glutathione S-transferase pi 1)
